immunological synapse formation
Gallus gallus, Gene Ontology annotations

The formation of an area of close contact between a lymphocyte (T-, B-, or natural killer cell) and a target cell through the clustering of particular signaling and adhesion molecules and their associated membrane rafts on both the lymphocyte and target cell, which facilitates activation of the lymphocyte, transfer of membrane from the target cell to the lymphocyte, and in some situations killing of the target cell through release of secretory granules and/or death-pathway ligand-receptor interaction.

Identifier: GO:0001771
Synonyms: formation of immunological synapse
Parent terms: is a cell-cell recognition; part of lymphocyte activation
Aspect: biological process
Evidence codes: IBA biological aspect of ancestor; IEA electronic annotation

Genes annotated directly (3):
- MSN (moesin): involved in, IEA
- CD81 (CD81 molecule): involved in, IEA
- PRF1 (perforin 1): involved in, IBA
